Organism: Gallus gallus
Source: Gene Ontology annotations
Aspect: molecular function
Evidence codes: IBA biological aspect of ancestor; IEA electronic annotation; ISS sequence or structural similarity

Genes annotated directly (2):
- METTL18 (methyltransferase like 18): enables, IEA; IBA
- SETD3 (SET domain containing 3, actin histidine methyltransferase): enables, IEA; ISS

GO term: protein-L-histidine N-tele-methyltransferase activity
Catalysis of the reaction: L-histidyl-[protein] + S-adenosyl-L-methionine = N(tele)-methyl-L-histidyl-[protein] + S-adenosyl-L-homocysteine.
Identifier: GO:0018064
Synonyms: peptidyl-histidine N-methyltransferase activity
Parent terms: is a N-methyltransferase activity; is a protein methyltransferase activity; is a S-adenosylmethionine-dependent methyltransferase activity
